Organism: Rattus norvegicus
Source: Rat Genome Database disease ontology annotations
Evidence codes: ISO sequence orthology

Genes annotated directly (1):
- Cpox (coproporphyrinogen oxidase): ISO from OMIM; ISO from ClinVar PMID:11309681; ISO PMID:6886003

Disease: Harderoporphyria
Identifier: DOID:9001983
Synonyms: HARPO
Parent terms: is a hereditary coproporphyria
